CACNG4 (Homo sapiens): relations recorded in curated interaction databases

CACNG4 interacts with ACSL1 (BioGRID) [PMID 33961781]; ACVR2A (BioGRID) [PMID 33961781]; ALDH3B1 (BioGRID) [PMID 33961781]; ALG5 (BioGRID) [PMID 26186194]; ANAPC7 (BioGRID) [PMID 26186194]; ARL10 (IntAct/BioGRID) [PMID 26186194, 28514442, 33961781]; ATP1A3 (BioGRID) [PMID 33961781]; ATP2A3 (BioGRID) [PMID 33961781]; ATP2B4 (BioGRID) [PMID 33961781]; C2CD2 (BioGRID) [PMID 33961781]; CDC45 (BioGRID) [PMID 33961781]; COQ5 (BioGRID) [PMID 26186194, 33961781]; CSNK1D (BioGRID) [PMID 26186194]; CSNK1E (BioGRID) [PMID 26186194]; CTPS2 (BioGRID) [PMID 33961781]; CYBA (BioGRID) [PMID 33961781]; DPY19L3 (IntAct/BioGRID) [PMID 26186194, 28514442, 33961781]; ECPAS (BioGRID) [PMID 33961781]; EIF2B3 (BioGRID) [PMID 33961781]; EIF2B5 (BioGRID) [PMID 33961781]; GNA13 (BioGRID) [PMID 33961781]; IQGAP3 (BioGRID) [PMID 33961781]; ITPRIPL1 (BioGRID) [PMID 33961781]; KPNB1 (BioGRID) [PMID 33961781]; LRRC1 (BioGRID) [PMID 33961781].
CACNG4 interacts with METTL13 (BioGRID) [PMID 33961781]; MRS2 (BioGRID) [PMID 26186194, 33961781]; MTOR (BioGRID) [PMID 33961781]; MTX1 (IntAct/BioGRID) [PMID 26186194, 28514442, 33961781]; MTX3 (IntAct/BioGRID) [PMID 26186194, 28514442, 33961781]; MYADM (BioGRID) [PMID 33961781]; NCAPD3 (BioGRID) [PMID 33961781]; NCAPH2 (BioGRID) [PMID 26186194]; OCRL (BioGRID) [PMID 26186194]; ODR4 (BioGRID) [PMID 33961781]; PI4KA (BioGRID) [PMID 33961781]; PISD (BioGRID) [PMID 33961781]; PKP2 (BioGRID) [PMID 33961781]; PLEKHH3 (BioGRID) [PMID 33961781]; RAB18 (BioGRID) [PMID 33961781]; RHBDF2 (BioGRID) [PMID 33961781]; RMND1 (IntAct/BioGRID) [PMID 26186194, 28514442, 33961781]; RSPRY1 (IntAct/BioGRID) [PMID 26186194, 28514442]; SACM1L (BioGRID) [PMID 33961781]; SEC63 (BioGRID) [PMID 33961781]; SLC25A4 (BioGRID) [PMID 33961781]; SORT1 (BioGRID) [PMID 33961781]; SPP1 (BioGRID) [PMID 22779921]; STARD3 (BioGRID) [PMID 33961781]; STYK1 (BioGRID) [PMID 33961781].
CACNG4 interacts with TEX264 (BioGRID) [PMID 33961781]; TFB2M (BioGRID) [PMID 33961781]; TMEM126B (BioGRID) [PMID 26186194]; TTI1 (BioGRID) [PMID 33961781]; UBE3C (BioGRID) [PMID 33961781]; UCK2 (BioGRID) [PMID 33961781]; YIF1A (BioGRID) [PMID 26186194].